PMC6873535 F1
Homo sapiens, Enrichr library PFOCR Pathways 2023

Study: PMC6873535
Set type: genes read from a pathway figure of a published paper
Resource: https://pfocr.wikipathways.org/

Genes (9):
BRAF, CS, GRB2, HRAS, KRAS, NF1, NRAS, RAF1, SOS1
